microRNA set: N-acylsphingosine amidohydrolase activity (GO:0017040)
Species: Mus musculus
Database: miEAA, GO Annotations indirect mature

microRNAs (36):
- mmu-miR-298-5p
- mmu-miR-466e-5p
- mmu-miR-10b-5p
- mmu-miR-10a-5p
- mmu-miR-709
- mmu-miR-183-5p
- mmu-miR-3065-5p
- mmu-miR-495-3p
- mmu-miR-706
- mmu-miR-466a-5p
- mmu-miR-1195
- mmu-miR-133a-3p
- mmu-miR-136-5p
- mmu-miR-758-3p
- mmu-miR-804
- mmu-miR-466l-5p
- mmu-miR-362-5p
- mmu-miR-9-5p
- mmu-miR-665-3p
- mmu-miR-133b-3p
- mmu-miR-3089-5p
- mmu-miR-340-5p
- mmu-miR-466i-5p
- mmu-miR-339-5p
- mmu-miR-1955-3p
- mmu-miR-466d-5p
- mmu-miR-3066-5p
- mmu-miR-1192
- mmu-miR-1187
- mmu-miR-380-5p
- mmu-miR-5135
- mmu-miR-129-5p
- mmu-miR-3082-5p
- mmu-miR-1199-5p
- mmu-miR-466k
- mmu-miR-466p-5p
